Organism: Homo sapiens
Source: Harmonizome dataset HMDB Metabolites of Enzymes
Set type: metabolite
Association: protein-metabolite associations by manual literature curation
Measurement: association by literature curation

Genes (77):
- ABCB4 (ATP binding cassette subfamily B member 4)
- APOA5 (apolipoprotein A5)
- ARFGAP1 (ARF GTPase activating protein 1)
- ATP10A (ATPase phospholipid transporting 10A (putative))
- ATP10B (ATPase phospholipid transporting 10B (putative))
- ATP10D (ATPase phospholipid transporting 10D (putative))
- ATP11A (ATPase phospholipid transporting 11A)
- ATP11B (ATPase phospholipid transporting 11B (putative))
- ATP11C (ATPase phospholipid transporting 11C (ATP11C blood group))
- ATP8A1 (ATPase phospholipid transporting 8A1)
- ATP8A2 (ATPase phospholipid transporting 8A2)
- ATP8B1 (ATPase phospholipid transporting 8B1)
- ATP8B2 (ATPase phospholipid transporting 8B2)
- ATP8B3 (ATPase phospholipid transporting 8B3)
- ATP8B4 (ATPase phospholipid transporting 8B4 (putative))
- ATP9A (ATPase phospholipid transporting 9A)
- BDH1 (3-hydroxybutyrate dehydrogenase 1)
- CEPT1 (choline/ethanolamine phosphotransferase 1)
- CHKA (choline kinase alpha)
- CHPT1 (choline phosphotransferase 1)
- CLC (Charcot-Leyden crystal galectin)
- LCAT (lecithin-cholesterol acyltransferase)
- LPCAT1 (lysophosphatidylcholine acyltransferase 1)
- LPCAT2 (lysophosphatidylcholine acyltransferase 2)
- LPCAT3 (lysophosphatidylcholine acyltransferase 3)
- LRAT (lecithin retinol acyltransferase)
- LYPLA1 (lysophospholipase 1)
- LYPLA2 (lysophospholipase 2)
- MOGAT2 (monoacylglycerol O-acyltransferase 2)
- PCTP (phosphatidylcholine transfer protein)
- PCYT1A (phosphate cytidylyltransferase 1A, choline)
- PCYT1B (phosphate cytidylyltransferase 1B, choline)
- PEBP1 (phosphatidylethanolamine binding protein 1)
- PEBP4 (phosphatidylethanolamine binding protein 4)
- PEMT (phosphatidylethanolamine N-methyltransferase)
- PITPNA (phosphatidylinositol transfer protein alpha)
- PITPNB (phosphatidylinositol transfer protein beta)
- PITPNM1 (phosphatidylinositol transfer protein membrane associated 1)
- PITPNM2 (phosphatidylinositol transfer protein membrane associated 2)
- PITPNM3 (PITPNM family member 3)
- PLA2G10 (phospholipase A2 group X)
- PLA2G12A (phospholipase A2 group XIIA)
- PLA2G12B (phospholipase A2 group XIIB)
- PLA2G15 (phospholipase A2 group XV)
- PLA2G1B (phospholipase A2 group IB)
- PLA2G2A (phospholipase A2 group IIA)
- PLA2G2C (phospholipase A2 group IIC)
- PLA2G2D (phospholipase A2 group IID)
- PLA2G2E (phospholipase A2 group IIE)
- PLA2G2F (phospholipase A2 group IIF)
- PLA2G3 (phospholipase A2 group III)
- PLA2G4A (phospholipase A2 group IVA)
- PLA2G4B (phospholipase A2 group IVB)
- PLA2G4C (phospholipase A2 group IVC)
- PLA2G4D (phospholipase A2 group IVD)
- PLA2G4E (phospholipase A2 group IVE)
- PLA2G4F (phospholipase A2 group IVF)
- PLA2G5 (phospholipase A2 group V)
- PLA2G6 (phospholipase A2 group VI)
- PLB1 (phospholipase B1)
- PLCD3 (phospholipase C delta 3)
- PLD1 (phospholipase D1)
- PLD2 (phospholipase D2)
- PLD3 (phospholipase D family member 3)
- PLD4 (phospholipase D family member 4)
- PLD6 (phospholipase D family member 6)
- PLSCR1 (phospholipid scramblase 1)
- PLSCR2 (phospholipid scramblase 2)
- PLSCR3 (phospholipid scramblase 3)
- PLSCR4 (phospholipid scramblase 4)
- PLSCR5 (phospholipid scramblase family member 5)
- PLTP (phospholipid transfer protein)
- PNPLA6 (patatin like domain 6, lysophospholipase)
- PTDSS1 (phosphatidylserine synthase 1)
- SCGB1A1 (secretoglobin family 1A member 1)
- SGMS1 (sphingomyelin synthase 1)
- SGMS2 (sphingomyelin synthase 2)

Gene set: PC(20:4(8Z,11Z,14Z,17Z)/22:5(7Z,10Z,13Z,16Z,19Z))
Link: http://www.hmdb.ca/metabolites/HMDB08484
